xeroderma pigmentosum group E
Mus musculus, Alliance of Genome Resources disease annotations

A xeroderma pigmentosum characterized by a mild phenotype that has material basis in homozygous mutation in the DDB2 gene on chromosome 11p11.

Identifier: DOID:0110846
Synonyms: Xeroderma Pigmentosum, Complementation Group E; Xeroderma Pigmentosum V; XP5; XPE; XP, Group E
Parent terms: is a xeroderma pigmentosum
Evidence codes: IEA electronic annotation; TAS traceable author statement

Associated genes (1):
- Ddb2 (damage specific DNA binding protein 2): implicated, TAS (Ddb2<tm1Linn>) PMID:14769931; TAS (Ddb2<tm1Pra>) PMID:15558025 | implicated via orthology, IEA based on DDB2 (Hsa)
